Organism: Homo sapiens
Source: miEAA, NPInter mature

microRNAs (1):
hsa-miR-93-3p

microRNA set: UTP14C
